Organism: Mus musculus
Source: Alliance of Genome Resources curated wild-type expression
Aspect: anatomical structure

Genes expressed here (75):
- Apex1 (apurinic/apyrimidinic endonuclease 1): (TS21, RNA in situ) PMID:7656403; (TS23, RNA in situ) PMID:7656403
- Ascl1 (achaete-scute family bHLH transcription factor 1): (TS26, RNA in situ) PMID:19217896; (TS24, RNA in situ) PMID:19217896; 1 more
- Atf5 (activating transcription factor 5): (TS22, immunohistochemistry) PMID:22095825
- Auts2 (autism susceptibility candidate 2): (TS22, RNA in situ) PMID:19948250
- Boc (BOC cell adhesion associated, oncogene regulated): (TS22, immunohistochemistry) PMID:34767969
- Ccne1 (cyclin E1): (TS22, RNA in situ) PMID:20863901; (TS22, immunohistochemistry) PMID:20863901
- Cdh2 (cadherin 2): (TS21, immunohistochemistry) PMID:31586559; (TS24, immunohistochemistry) PMID:31586559
- Chd2 (chromodomain helicase DNA binding protein 2): (TS22, RNA in situ) PMID:30277262
- Chd7 (chromodomain helicase DNA binding protein 7): (TS22, RNA in situ) PMID:30277262
- Chd8 (chromodomain helicase DNA binding protein 8): (TS22, RNA in situ) PMID:30277262
- Coro1c (coronin, actin binding protein 1C): (TS27, immunohistochemistry) PMID:15813925
- Crb1 (crumbs family member 1, photoreceptor morphogenesis associated): (TS22, immunohistochemistry) PMID:31586559; (TS24, immunohistochemistry) PMID:31586559
- Crb2 (crumbs family member 2): (TS22, immunohistochemistry) PMID:31586559; (TS24, immunohistochemistry) PMID:31586559
- Crb3 (crumbs family member 3): (TS24, immunohistochemistry) PMID:31586559; (TS22, immunohistochemistry) PMID:31586559
- Crh (corticotropin releasing hormone): (TS22, immunohistochemistry) PMID:10619566
- Ctnnb1 (catenin beta 1): (TS21, immunohistochemistry) PMID:31586559; (TS24, immunohistochemistry) PMID:31586559
- E2f1 (E2F transcription factor 1): (TS25, RNA in situ) PMID:9376316
- Ebf2 (early B cell factor 2): (TS21, RNA in situ) PMID:9211912; (TS22, RNA in situ) PMID:9211912
- Etv4 (ets variant 4): (TS24, RNA in situ) PMID:19544582
- Etv5 (ets variant 5): (TS24, RNA in situ) PMID:19544582
- Fabp7 (fatty acid binding protein 7, brain): (TS24, immunohistochemistry) PMID:31586559; (TS28, immunohistochemistry) PMID:31586559; 3 more
- Fgf1 (fibroblast growth factor 1): (TS24, RNA in situ) PMID:19544582; (TS27, RNA in situ) PMID:19544582
- Fgf10 (fibroblast growth factor 10): (TS24, RNA in situ) PMID:19544582
- Fgf15 (fibroblast growth factor 15): (TS27, RNA in situ) PMID:19544582
- Fgf3 (fibroblast growth factor 3): (TS24, RNA in situ) PMID:19544582
- Fgf4 (fibroblast growth factor 4): (TS24, RNA in situ) PMID:19544582; (TS27, RNA in situ) PMID:19544582
- Fgf5 (fibroblast growth factor 5): (TS27, RNA in situ) PMID:19544582
- Fgf6 (fibroblast growth factor 6): (TS27, RNA in situ) PMID:19544582; (TS24, RNA in situ) PMID:19544582
- Fgf8 (fibroblast growth factor 8): (TS24, RNA in situ) PMID:19544582
- Fgf9 (fibroblast growth factor 9): (TS24, RNA in situ) PMID:19544582
- Fgfr1 (fibroblast growth factor receptor 1): (TS24, RNA in situ) PMID:19544582; (TS27, RNA in situ) PMID:19544582
- Fgfr2 (fibroblast growth factor receptor 2): (TS27, RNA in situ) PMID:19544582; (TS24, RNA in situ) PMID:19544582
- Fgfr3 (fibroblast growth factor receptor 3): (TS24, RNA in situ) PMID:19544582
- Fgfrl1 (fibroblast growth factor receptor-like 1): (TS27, RNA in situ) PMID:19544582; (TS24, RNA in situ) PMID:19544582
- Gas1 (growth arrest specific 1): (TS22, immunohistochemistry) PMID:34767969
- Gfap (glial fibrillary acidic protein): (TS28, immunohistochemistry) PMID:31586559
- Hes5 (hes family bHLH transcription factor 5): (TS21, RNA in situ) PMID:18498101
- Id2 (inhibitor of DNA binding 2): (TS22, RNA in situ) PMID:7637581
- Kirrel2 (kirre like nephrin family adhesion molecule 2): (TS25, RNA in situ) PMID:20004188; (TS22, RNA in situ) PMID:20004188
- Lamc1 (laminin, gamma 1): (TS21, immunohistochemistry) PMID:22222602
- Llgl1 (LLGL1 scribble cell polarity complex component): (TS22, immunohistochemistry) PMID:25050931
- Lrig1 (leucine-rich repeats and immunoglobulin-like domains 1): (TS22, RNA in situ) PMID:26651291
- Metrn (meteorin, glial cell differentiation regulator): (TS22, RNA in situ) PMID:15085178
- Mki67 (antigen identified by monoclonal antibody Ki 67): (TS22, immunohistochemistry) PMID:22095825
- Myh10 (myosin, heavy polypeptide 10, non-muscle): (TS21, immunohistochemistry) PMID:31586559; (TS24, immunohistochemistry) PMID:31586559
- Nbl1 (NBL1, DAN family BMP antagonist): (TS22, RNA in situ) PMID:16325379
- Neo1 (neogenin): (TS21, RNA in situ) PMID:9441666; (TS24, RNA in situ) PMID:23457482
- Neurog1 (neurogenin 1): (TS21, RNA in situ) PMID:18498101
- Neurog2 (neurogenin 2): (TS21, RNA in situ) PMID:18498101
- Olig2 (oligodendrocyte transcription factor 2): (TS21, immunohistochemistry) PMID:24594479
- Pafah1b1 (platelet-activating factor acetylhydrolase, isoform 1b, subunit 1): (TS22, RNA in situ) PMID:22522921
- Pafah1b2 (platelet-activating factor acetylhydrolase, isoform 1b, subunit 2): (TS22, RNA in situ) PMID:22522921
- Pafah1b3 (platelet-activating factor acetylhydrolase, isoform 1b, subunit 3): (TS22, RNA in situ) PMID:22522921
- Pals1 (protein associated with LIN7 1, MAGUK family member): (TS21, immunohistochemistry) PMID:31586559; (TS24, immunohistochemistry) PMID:31586559
- Pcna (proliferating cell nuclear antigen): (TS22, immunohistochemistry) PMID:25050931; (TS23, immunohistochemistry) PMID:27596508
- Phgdh (3-phosphoglycerate dehydrogenase): (TS23, immunohistochemistry) PMID:27596508
- Pitrm1 (pitrilysin metallepetidase 1): (TS23, RNA in situ) PMID:19877269
- Plagl1 (pleiomorphic adenoma gene-like 1): (TS27, immunohistochemistry) PMID:21592321; (TS21, immunohistochemistry) PMID:21592321; 1 more
- Plpp3 (phospholipid phosphatase 3): (TS21, knock-in reporter) PMID:19123136
- Pmm1 (phosphomannomutase 1): (TS21, immunohistochemistry) PMID:16115222
- Pmm2 (phosphomannomutase 2): (TS21, immunohistochemistry) PMID:16115222
- Ptf1a (pancreas specific transcription factor, 1a): (TS22, immunohistochemistry) PMID:20004188; (TS25, immunohistochemistry) PMID:20004188
- Rgma (repulsive guidance molecule family member A): (TS24, RNA in situ) PMID:23457482
- Robo3 (roundabout guidance receptor 3): (TS22, immunohistochemistry) PMID:30697732; (TS22, RNA in situ) PMID:30697732
- Slc23a2 (solute carrier family 23 (nucleobase transporters), member 2): (TS23, immunohistochemistry) PMID:27596508
- Slitrk6 (SLIT and NTRK-like family, member 6): (TS21, RNA in situ) PMID:14643680
- Sox11 (SRY (sex determining region Y)-box 11): (TS27, RNA in situ) PMID:10925158
- Sox2 (SRY (sex determining region Y)-box 2): (TS27, RNA in situ) PMID:10925158
- Sox4 (SRY (sex determining region Y)-box 4): (TS27, RNA in situ) PMID:10925158
- Tnfrsf19 (tumor necrosis factor receptor superfamily, member 19): (TS21, RNA in situ) PMID:12763585
- Unc5b (unc-5 netrin receptor B): (TS24, RNA in situ) PMID:23457482
- Unc5c (unc-5 netrin receptor C): (TS24, RNA in situ) PMID:23457482
- Usp25 (ubiquitin specific peptidase 25): (TS24, RNA in situ) PMID:10644437
- Wls (wntless WNT ligand secretion mediator): (TS21, RNA in situ) PMID:25209290
- Yap1 (yes-associated protein 1): (TS28, immunohistochemistry) PMID:31586559; (TS24, immunohistochemistry) PMID:31586559; 4 more

Further genes annotated to more specific terms (279):
Pter, Hes1, Supt16, Nherf1, H2az2, Gpm6b, Cx3cl1, Ttyh1, Slitrk5, Rfx4, Gpam, Iqsec1, Gm382, Neurod2, Lmcd1, Ctso, Cd164, Spdl1, Slc27a1, Pax6, Igsf8, Rps27l, Nmral1, Serpine2, Pla2g7,
Zfp219, Kitl, Mn1, Psrc1, Rdh5, Iars1, Efnb1, Gcsh, Msx3, Chmp2b, Mcm2, H1f5, Lxn, Sass6, Gucy1b1, Sox8, Brip1, Il12rb2, Klf15, Nrm, Hsd17b4, Asf1b, Kif1b, Fam167a, Tgif2,
Cpne2, Mybl2, Nid1, Asf1a, Fiz1, Ier5l, Chrna3, Cachd1, Brca1, Erbb4, Mir291b, Hadh, Specc1, Il17rd, Thsd7a, Adgrv1, Rassf4, Casp8ap2, Fzd9, Mdga1, Slc6a5, Hmga1, Psme3, Rasa3, Pax2,
Rpa1, Ext1, Ackr4, Dhrs3, Ncapg, Slc39a1, Cdca7l, Ecm2, Kif23, Qki, Gjc1, Myo1b, Uhrf1, Bicd2, Abcd2, Exo1, Sdr42e1, Tonsl, Nedd9, Rcn2, Psmg1, St6galnac5, Tnc, Drc3, Fgf17,
Kcnmb4, Tfdp2, Grb10, Fat3, Trps1, Cxcr4, Prex1, Sall1, Gsta4, Dtx4, Pard3b, Smad5, Tcf7l2, Aldh6a1, Urod, Spata13, Zic1, Crebzf, H1f3, Tspan7, Mboat1, Arhgef4, Shc3, Epha3, Pea15a,
Lrp2, Sox9, 2310033P09Rik, Rilpl1, Nasp, Pdlim4, Ednrb, Scrt2, Smc2, Nrarp, Pbk, Pdpn, Gli2, Pax3, Ubr5, Idi1, Gpc1, Dcc, Notch1, Sox1, Pcca, Ezr, Mlc1, Nhlh1, Epdr1,
Slc30a3, Hmga2, Gsap, Ect2, Gdf10, Abat, Tctn2, Irx2, Meis1, Spice1, Hs3st1, Mcc, Sdf2l1, Pif1, Gnai2, Rrm1, Mesd, Dhcr24, Ephb2, Zcchc7, Cpap, Fkbp1a, Smc4, Nipsnap2, Acot1,
Prim2, Vit, Rcc2, Slc1a3, Hsd11b2, Smoc1, Ctbs, Cdca3, Erbb2, Tmem138, Hmga1b, Dach1, Notch2, Ago1, Ppt1, Gpc4, Rfx2, Ltbp3, Reep3, Gabrd, Cblb, Zic3, Rad51, Scd3, Lrrn1,
Dll1, Arhgap11a, Ide, Aldh1l1, Dab1, Actl6a, Zfp36l1, Slc35f1, Mpdz, Ckm, Crym, Ccn2, H2ac19, Plekha7, Firre, Gm5648, Timp4, Mir291a, Pimreg, Mrps27, Paics, Npc2, Pvalb, Sema6a, Osbpl3,
H1f6, Plxnb2, Chaf1b, Ephb1, C230071H18Rik, Cdc20, Mgst1, Lrp4, Glis3, Psmd13, Cand2, Pou3f3, Nhlh2, Psat1, Col4a5, Xpnpep2, Pnrc2, Zscan26, Pola2, Klhl35, Prox1, Bub1b, Pgpep1, Otof, Tfap2b,
Cntn1, Chrna5, Tmem47, Ctxn1, Hes6, Ano1, Rcn1, Dazap2, Tead2, Itgb8, Mib1, Dpyd, Adcyap1r1, Fam110d, Mrps18c, Myo10, Pdgfc, Nckap5, Snx5, Neurod1, Hmgb2, Klhl5, Ckb, Irx1, Ung,
Socs4, Cpt1a, Cd9, Trmt10c

Structure: cerebellum ventricular layer
Identifier: EMAPA:17790
Parent terms: is a metencephalon alar plate ventricular layer; is a cerebellum layer
Child terms with annotated genes: cerebellum intraventricular portion ventricular layer (8); rest of cerebellum ventricular layer (286); cerebellum lateral part ventricular layer (2)
